HMGCL
Homo sapiens, miEAA, NPInter mature

microRNAs (16):
hsa-miR-106b-3p, hsa-miR-1202, hsa-miR-1270, hsa-miR-1301-3p, hsa-miR-188-3p, hsa-miR-2355-5p, hsa-miR-24-2-5p, hsa-miR-3180-3p, hsa-miR-378a-3p, hsa-miR-433-3p, hsa-miR-520a-3p, hsa-miR-525-3p, hsa-miR-548b-3p, hsa-miR-620, hsa-miR-631, hsa-miR-6866-3p
